PMC5731705-pone.0189664.s003.xlsx-DN Null Vs control-Gene
Homo sapiens, Enrichr library Rummagene signatures

Study: PMC5731705
Set type: gene sets mined from supplementary tables of open-access papers
Resource: https://rummagene.com/

Labelled down (174):
ABCC9, ABI3BP, ABLIM3, ACE, ACKR3, ACTG2, ADGRD1, ADH1A, ADH1B, ADH1C, AEBP1, AFAP1, AMPD3, APBB1IP, APOD, AQP1, ARHGAP29, ARL4C, ARRDC4, BST2, CCN4, CCNYL1, CCNYL2, CCNYL3, CD82,
CDCP1, CFD, CHI3L1, CLEC3B, CLU, COL11A1, COL14A1, COL15A1, COL5A3, COL8A2, COMP, CPED1, CPSF1, CRISPLD2, CTSS, CXCL1, CXCL2, CXCL3, CXCL5, CXCL6, CYGB, CYP26B1, DEPTOR, DPYD, DUSP4,
EDN1, EFEMP1, EFNB1, ELAPOR2, EMB, FAM180A, FBXO32, FKBP5, FLT1, FOXP1, FOXQ1, FST, FZD4, GADD45B, GALNT15, GAS1, GAS7, GLIS2, GNG2, HIC1, HOXA11, HSPB8, IER3, IFI27, IFI27L1,
IFI27L2, IGFBP2, IK, IL1RN, IL7R, ITGA3, ITGA6, ITIH5, JCAD, KCNQ5, KCTD15, KREMEN1, KRT19, KRT7, LAMB3, LAPTM5, LAYN, LIMCH1, LMCD1, LOXL4, MAFB, MALL, MATN2, MEGF6, MFAP5,
NECTIN3, NEDD9, NES, NFKBIA, NIPAL3, NNMT, NOTCH3, NTN1, NTNG1, NUAK1, OLFM2, OLFML2A, OSR2, PCOLCE2, PDCD4, PDGFD, PDGFRL, PEAR1, PHLDA1, PKDCC, PLK2, PLSCR4, PLXNB3, PODN, POU2F2,
PPL, PRLR, PRSS23, PRUNE2, RARRES2, RDH10, RGCC, RGS3, ROR1, RPS26, RPS26P11, RPS29, RPS6KA2, SAMD9L, SCARA3, SCUBE3, SEL1L3, SERPINB2, SERPINF1, SERTAD4, SFRP2, SGCG, SGMS2, SHISAL1, SIM2,
SLC7A14, SLIT3, SPOCK1, SPON1, SPRY4, STMN3, SULF2, SVEP1, SYNE1, SYNPO2, TCF7L1, THBS4, TLE4, TMEM158, TNFRSF21, TRAPPC14, TRIB2, TRIB3, TSPAN13, UCK2, UNC119B, UNC5B, VIT, WNT16
